# abnormal T cell receptor beta chain V(D)J recombination

Organism: Mus musculus
Source: Mouse Genome Informatics, Mammalian Phenotype annotations of single-gene genotypes

any anomaly in the process by which V, D, and J segments of the T cell receptor beta chain are recombined

Genes whose perturbation gives this phenotype (7):
- Dclre1c (DNA cross-link repair 1C): Dclre1c<tm1Jsek>/Dclre1c<tm1Jsek> PMID:19349461; Dclre1c<tm1Fwa>/Dclre1c<tm1Fwa> PMID:19349461
- Prkdc (protein kinase, DNA activated, catalytic polypeptide): Prkdc<tm1Fwa>/Prkdc<tm1Fwa> PMID:9768756; Prkdc<tm1Gcl>/Prkdc<tm1Gcl> PMID:9990036; Prkdc<tm1Get>/Prkdc<tm1Get> PMID:9768755
- Lig4 (ligase IV, DNA, ATP-dependent): Lig4<tm2.1Fwa>/Lig4<tm2.1Fwa> PMID:20133615
- Tcrb (T cell receptor beta chain): Tcrb<tm1(Tcrb)Fwa>/Tcrb<tm1(Tcrb)Fwa> PMID:18250443; Tcrb<tm2(Tcrb)Fwa>/Tcrb<tm3Slek> PMID:12530977; Tcrb<tm5Slek>/Tcrb<tm5Slek> PMID:19070901; 5 more
- Myc (Myc proto-oncogene, bHLH transcription factor): Myc<tm3(Tcrb)Fwa>/Myc<+> PMID:18250443
- Rag1 (recombination activating 1): Rag1<tm1Jsek>/Rag1<tm1Jsek> PMID:19126872; Rag1<tm1Jsek>/Rag1<+> PMID:19126872
- Bcl11b (B cell leukemia/lymphoma 11B): Bcl11b<tm1Jpk>/Bcl11b<tm1Jpk> PMID:12717433

Identifier: MP:0008758
Synonyms: abnormal T cell receptor beta chain V(D)J joining; abnormal T cell receptor beta chain V(D)J rearrangement; abnormal T cell receptor beta chain V-D-J joining; abnormal T cell receptor beta chain V-D-J rearrangement; abnormal T cell receptor beta chain V-D-J recombination; abnormal T-cell receptor beta chain V(D)J recombination
Parent terms: is a abnormal T cell receptor V(D)J recombination
